Organism: Homo sapiens
Source: Human Reference Atlas ASCT+B tables
Organ: kidney
References: https://doi.org/10.1038/s41467-019-10861-2; https://doi.org/10.1172/jci.insight.133267

Gene markers (3):
SLC26A7, FXYD4, SLC4A9

Cell type: Transitional principal-intercalated cell, kidney
Located in: Collecting Duct
